Organism: Mus musculus
Source: miEAA, miRPathDB GO Biological process mature

microRNAs (6):
- mmu-miR-3074-2-3p
- mmu-miR-5110
- mmu-miR-3062-5p
- mmu-miR-697
- mmu-miR-151-5p
- mmu-miR-1936

microRNA set: coenzyme biosynthetic process
